Organism: Mus musculus
Source: miEAA, GO Annotations mature

microRNAs (1):
- mmu-miR-145a-5p

microRNA set: myofibroblast differentiation (GO:0036446)
